FOS ENDOTHELIALCELLOFUMBILICALVEIN HG19
Homo sapiens, ChEA3, ENCODE ChIP-seq library

Content: genes bound by the factor in one ENCODE ChIP-seq experiment

Putative targets (1820):
AADAC, AAGAB, AATF, ABCA15P, ABCA5, ABCC1, ABCF3, ABCG1, ABCG2, ABHD2, ABI3, ABI3BP, ABITRAM, ABLIM1, ABT1, ABTB1, ACAA2, ACADVL, ACBD5, ACCS, ACIN1, ACOT13, ACTB, ACTC1, ACTN4,
ACTR1B, ADAMTS9-AS2, ADAT2, ADCK1, ADGRL4, ADNP2, ADORA3, AEBP2, AFF1, AFF4, AFTPH, AGA, AGPAT4, AHI1, AHI1-DT, AHSA2P, AIFM2, AIG1, AIP, AKAP17A, AKT1S1, AKT3, ALDH9A1, ALDOA, ALG2,
ALKBH8, ALOX5AP, ALOXE3, ALS2, AMD1, AMPH, ANAPC10, ANAPC13, ANGEL1, ANGPT1, ANKRD1, ANKRD12, ANKRD30BL, ANKRD40, ANKRD42, ANKRD46, ANP32E, ANPEP, ANTXR2, AP1AR, AP1G1, AP1M1, AP2S1, AP3B1, AP3S2,
AP4B1, AP4S1, API5, APLN, APOBEC3B, APP, APTX, ARAP3, ARB2BP, ARC, ARF1, ARF4, ARFGEF3, ARHGAP10, ARHGAP26, ARHGAP31, ARHGDIB, ARID3B, ARIH1, ARIH2, ARL1, ARL14, ARL16, ARL4A, ARL6IP1,
ARL6IP4, ARL6IP5, ARL8B, ARPC5, ARPC5L, ARRB2, ARRDC2, ARSJ, ARSL, ASAH2B, ASAP1, ASB1, ASNS, ASXL1, ATAD3A, ATE1, ATF4, ATF6, ATF7IP, ATG13, ATG16L1, ATG5, ATP13A2, ATP2A2, ATP5MG,
ATP6V0D2, ATP9B, ATPSCKMT, AXDND1, AZI2, B3GALNT2, B3GAT3, B4GALNT1, B4GALT5, B9D1, BAG1, BAG3, BAZ1A, BAZ2A, BBC3, BCAR1, BCAR3, BCAT1, BCDIN3D, BCL10, BCL2A1, BCL2L13, BCL9L, BCS1L, BEND3,
BFAR, BFSP1, BLMH, BLOC1S2, BLOC1S4, BLZF1, BMF, BMP4, BMPR1B, BMS1P4, BNIP3L, BORCS5, BRCA2, BTBD1, BTG1, BUD23, BUD31, C3AR1, CA13, CAB39, CAHM, CALCRL, CALD1, CALM2, CALM3,
CAP1, CAPG, CAPNS1, CAPRIN1, CARD6, CARD8, CARD8-AS1, CARMIL1, CASC3, CASP4, CAV1, CAVIN2, CAVIN3, CBLN2, CBX3, CCDC107, CCDC110, CCDC12, CCDC134, CCDC149, CCDC15, CCDC159, CCDC191, CCDC22, CCDC50,
CCDC6, CCDC7, CCDC70, CCDC82, CCDC88A, CCDC9, CCL2, CCL7, CCN2, CCN3, CCNG2, CCNI, CCPG1, CCR4, CCRL2, CCT5, CCT6A2P, CD109, CD2BP2, CD320, CD44, CD55, CD68, CD93, CDC14B,
CDC37L1, CDC42EP3, CDC7, CDH2, CDH5, CDK11A, CDK11B, CDON, CENPF, CENPS, CENPS-CORT, CEP120, CEP135, CEP250, CEP55, CEP63, CEP97, CFP, CHD1L, CHEK2, CHGB, CHIC2, CHMP1B, CHMP3, CHMP4A,
CHMP5, CHP1, CHRNA6, CHRNB3, CHST11, CHUK, CIAO2A, CIAO3, CIB1, CIP2A, CIPC, CITED2, CLASP2, CLCC1, CLCF1, CLCN6, CLEC14A, CLEC2B, CLIC4, CLK1, CLLU1, CLPP, CLTB, CLTC, CLU,
CLUH, CNDP2, CNEP1R1, CNOT2, CNRIP1, CNTROB, COBLL1, COG5, COG8, COL12A1, COLGALT1, COPE, COPS2, COPS4, COPS5, COQ10B, COX16, COX19, CPA4, CPEB2, CPNE2, CPNE8, CPPED1, CPSF7, CRADD,
CREB3, CREBZF, CRK, CRKL, CRYBB2P1, CSDE1, CSF1, CSF2, CSGALNACT2, CSNK1E, CSRNP1, CSTF2, CT62, CTBP1, CTIF, CTNNA1, CTR9, CTSC, CTU2, CUEDC1, CXCL11, CXCL2, CXCL8, CYFIP1, CYP4V2,
CYTH4, CYTOR, DAB2, DAPK1, DAPK3, DCAF8, DCLRE1B, DCLRE1C, DCP1A, DCUN1D3, DDAH1, DDI2, DDIT3, DDX19B, DDX20, DDX49, DDX5, DDX50, DEDD, DEDD2, DENND4C, DENND5A, DENND6A, DENR, DGAT1,
DGCR6L, DGUOK, DHFR2, DHODH, DHX30, DIAPH1, DIS3, DISC1, DISP1, DKK1, DKK2, DLG4, DLGAP1-AS1, DLX4, DMTF1, DMXL2, DNAH8, DNAI1, DNAI4, DNAJA1, DNAJB2, DNAJC10, DNAJC30, DNMBP, DPCD,
DPH6, DPP9, DPY19L3, DPY19L4, DPYSL3, DRC3, DTNA, DTYMK, DUS3L, DUSP1, DUSP5, DUSP6, DUT, DYNC1I1, DYNC1I2, DYNLT2, DYNLT4, DZIP3, E2F6, EARS2, ECH1, ECM1, ECPAS, ECSCR, EDEM2,
EDN1, EEF1A1, EEF2, EGFL7, EIF1B, EIF1B-AS1, EIF2A, EIF2AK4, EIF2B3, EIF2S3, EIF3F, EIF3I, EIF3J, EIF4A2, EIF4G2, EIPR1, ELF1, ELK3, ELOVL7, ELP1, EMC4, EMG1, EMP1, ENC1, ENO2,
EPB41L2, EPB41L5, EPHA2, EPHA5, EPS8, ERBB2, ERBB3, ERBIN, ERC1, ERCC3, ERCC6L2-AS1, ERI1, ERI3, ERLIN1, ERN1, ERO1A, ESM1, ESYT1, ESYT2, ETF1, ETFDH, ETNK2, ETV3, ETV5, EVI2A,
EVI2B, EVI5, EWSR1, EXD1, EXOC6, EXOSC4, EXT1, EZH2, F2R, F2RL2, F3, FAABTP, FABP4, FADD, FAM110A, FAM111B, FAM124B, FAM171A2, FAM171B, FAM3D, FAM81B, FAM8A1, FANCC, FAR1, FASTKD2,
FBF1, FBN1, FBXO21, FBXO22, FBXO31, FBXO34, FBXO36, FBXO38, FBXO4, FBXO43, FCHSD2, FCRLA, FEM1A, FEM1C, FER, FJX1, FKBP1A, FKBP1A-SDCBP2, FLI1, FN1, FNIP1, FOS, FOSL1, FOSL2, FOXN2,
FRAT1, FRAT2, FRMD8, FSIP1, FTSJ3, FUBP3, FUNDC2, FXYD5, FZD1, G6PC3, GABARAPL1, GABPB1, GABPB1-IT1, GAD1, GADD45B, GAK, GALE, GALK2, GALNT10, GALNT11, GALNT18, GALNT8, GAREM1, GARS1, GAS5,
GATB, GATM, GBE1, GBP2, GBP3, GCFC2, GCKR, GCLC, GCLM, GCN1, GCNT1, GDF15, GDPD3, GDPD4, GEMIN8, GEMIN8P4, GFER, GFOD2, GGA2, GIMAP4, GIMAP6, GIT1, GJA1, GJA9, GLB1,
GLI3, GLI4, GLIPR1, GLIPR1L2, GLIS3-AS1, GLO1, GLRX, GLYCTK, GLYR1, GMDS, GMFB, GNA13, GNB4, GNG11, GNG12, GNG5, GNGT2, GNPDA1, GNPNAT1, GOLGA1, GOLGA5, GOSR2, GPAT3, GPBP1, GPER1,
GPN1, GPR3, GPR39, GPRC5A, GPX1, GRAMD1C, GRWD1, GSDMC, GSTP1, GTF2H1, GTSF1L, GXYLT1, GYG1, GZMK, H1-1, H2AC4, H2AZ1, H3-3B, H3C1, H3C2, H4C3, H4C5, H4C8, HABP2, HARBI1,
HAS3, HAUS4, HDAC8, HEBP2, HECA, HEG1, HERC3, HERC5, HERPUD1, HERPUD2, HES1, HES2, HEXB, HGS, HGSNAT, HHIP, HINT3, HIRIP3, HIVEP2, HJURP, HLF, HMGA1, HMGA2, HMGCS1, HNRNPA0,
HNRNPA2B1, HNRNPDL, HNRNPH3, HNRNPLL, HOTAIRM1, HOXA1, HOXA9, HOXC10, HPD, HPS3, HPS5, HRH1, HS1BP3, HSCB, HSD17B2, HSP90AB1, HSPA13, HSPA6, HSPA9, HSPBAP1, HSPD1, HSPE1, HSPE1-MOB4, HTR7, HUS1,
HYAL2, IARS1, IBTK, ICAM1, ID3, IDE, IDS, IFI16, IFI44, IFIT2, IFIT3, IFRD1, IFT20, IFT74, IGF2BP3, IKBKG, IL11, IL15RA, IL17RE, IL1B, IL1RAP, IL31RA, IL4I1, IL6, IL6R,
IL6ST, ILF2, ING1, ING3, INO80B, INO80B-WBP1, INO80C, INO80E, INPP1, INTS1, IPO4, IPPK, IQCH, IRAK1, IRF2BPL, IRGQ, ISCA1, ISG20, ISOC1, IST1, ITGA5, ITGAX, ITGB1, ITPKB, JADE1,
JAG1, JAK2, JRKL, JUN, JUNB, JUND, KAT6A, KAT8, KATNAL1, KBTBD6, KBTBD7, KBTBD8, KCNAB2, KCNJ2, KCNJ2-AS1, KCTD11, KCTD18, KCTD20, KCTD21, KCTD5, KDELR3, KDM3A, KDM4C, KDM6A, KHNYN,
KHSRP, KIAA0319, KIAA1143, KIF14, KIF15, KIF18B, KIF20B, KIF21A, KIFC3, KLC1, KLC4, KLF12, KLF13, KLF6, KLHL21, KLHL3, KLHL4, KLHL41, KLHL42, KLHL6, KLHL9, KLRC2, KLRC3, KNL1, KPNA4,
KRCC1, KRI1, KRT8, KRT80, KRTAP4-6, KRTAP4-8, KXD1, KYAT1, KYAT3, L3MBTL1, LAMA3, LAMB1, LAMC2, LAMP1, LARP6, LATS2, LBR, LBX2, LCE2A, LDHA, LEKR1, LETM1, LGALS8-AS1, LGMN, LHFPL6,
LHX6, LIN9, LINC00102, LINC00114, LINC00161, LINC00313, LINC00339, LINC00460, LINC00472, LINC00486, LINC00520, LINC00526, LIPT1, LMNA, LMOD3, LMTK2, LOH12CR2, LPXN, LRATD2, LRFN2, LRRC32, LRRC41, LRRC49, LRRC59, LRRC8A,
LRRC8B, LRRC8E, LRRK1, LRRK2, LSG1, LSM10, LSM3, LTN1, LUC7L, LUC7L2, LUZP1, LY6K, LY96, LYAR, LYL1, LYPD1, LYRM1, LYSMD3, MAD2L1BP, MAFB, MAFF, MAGEF1, MAGI1, MAGT1, MALAT1,
MAML2, MAML3, MAP1LC3B, MAP1LC3C, MAP2K3, MAP3K13, MAP3K8, MAP4K4, MAP7D1, MAPK1IP1L, MAPK7, MAPK8IP3, MAPRE1, MAPRE2, MARCHF3, MARK3, MAT2A, MATCAP2, MAVS, MAX, MBD2, MBD5, MCL1, MCPH1, MCUB,
MDC1, MDFIC, MDH1B, MDM2, MDM4, MEAK7, MED14, MED15, MED17, MED28, MEPCE, MET, METAP1D, METTL13, METTL3, MFAP2, MFN2, MGST2, MICALL2, MIDN, MIER1, MIMS1, MINPP1, MIR1207, MIR1293,
MIR145, MIR1538, MIR1539, MIR155, MIR155HG, MIR2110, MIR3122, MIR3165, MIR3178, MIR3184, MIR3188, MIR3199-1, MIR3199-2, MIR3622A, MIR3622B, MIR374A, MIR3926-2, MIR3973, MIR423, MIR4295, MIR4434, MIR4453, MIR4453HG, MIR4471, MIR4492,
MIR4515, MIR4526, MIR4530, MIR4645, MIR4653, MIR4707, MIR4710, MIR4720, MIR4733, MIR4738, MIR4748, MIR4799, MIR502, MIR545, MIR548AD, MIR580, MIR583, MIR718, MIR759, MIRLET7A1, MIRLET7A2, MIRLET7F1, MLKL, MLLT10P1, MMP1,
MMP10, MMP19, MMP7, MON2, MPG, MPP4, MPPE1, MRPL1, MRPL2, MRPL3, MRPL34, MRPL40, MRPL44, MRPS16, MRPS18A, MRPS23, MRPS28, MRTFA, MSANTD4, MSH2, MT2A, MTERF2, MTHFD2, MTHFR, MTMR4,
MTMR9LP, MUL1, MXD1, MYCT1, MYH10, MYL12A, MYL12B, MYL6, MYL6B, MYOZ2, N4BP1, N4BP3, NAA16, NAA38, NABP1, NAF1, NAGPA, NAMPT, NANS, NAP1L1, NAPA, NAPEPLD, NBEAL1, NBN, NCAM2,
NCAPG2, NCBP1, NCEH1, NDFIP2, NDRG1, NDST2, NDUFA11, NDUFA13, NDUFAF4, NDUFB9, NDUFS7, NEBL, NELFA, NEU1, NF1, NF2, NFAT5, NFKBIB, NFKBIE, NFYC, NGFR, NGLY1, NHLRC1, NIBAN2, NIF3L1,
NIP7, NKIRAS1, NLRC5, NMD3, NME1, NME1-NME2, NME7, NMI, NOAZFP, NOC3L, NOL10, NOL11, NOLC1, NPC1, NPHP4, NQO1, NR1D1, NR2F1, NR6A1, NRBP1, NRDC, NRROS, NSMAF, NSMCE3, NSRP1,
NSUN3, NUDT15, NUDT18, NUDT3, NUF2, NUMA1, NUMB, NUP153, NUP54, NUP62, OCIAD1, OGDH, OGFRL1, OLMALINC, OMA1, OR5B2, OR8D1, ORMDL1, OSBP, OSBPL7, OSGIN1, OSMR, OTUD7B, OTULIN, OXR1,
OXSM, P2RX4, P2RX6, P3H3, P4HB, P4HTM, PABIR1, PABIR3, PAFAH1B1, PAFAH2, PAIP2, PAK1, PAM, PAN2, PANK3, PAQR8, PARN, PARP2, PAXBP1, PAXBP1-AS1, PCCA, PCDH7, PCGF6, PCMT1, PCTP,
PDAP1, PDCD6, PDE12, PDE4A, PDF, PDGFB, PDK1, PDLIM5, PDXK, PERP, PES1, PEX10, PEX3, PEX5, PGAP3, PGK1, PGS1, PHAX, PHB2, PHLDA1, PHLDA2, PHTF1, PHTF2, PI4KA, PIBF1,
PICALM, PICSAR, PIERCE2, PIGK, PIGS, PIK3CG, PIK3R1, PIKFYVE, PIR, PISD, PITRM1, PKIA, PKM, PKP3, PLA2G4C, PLAA, PLAT, PLAUR, PLBD2, PLD3, PLEKHB2, PLEKHG4, PLEKHH1, PLEKHJ1, PLEKHN1,
PLEKHO1, PLOD2, PLP2, PLPP5, PLS1, PLVAP, PMCH, PMFBP1, PNKP, POC1B, POC1B-GALNT4, POC5, POLB, POLD2, POLDIP3, POLG2, POLL, POLR2A, POLR2C, POLR2L, POLR2M, POLR3E, POMP, POP4, POT1,
PPFIA1, PPIL3, PPP1CB, PPP1R15B, PPP2CB, PPP2R3A, PPP2R5A, PPP2R5B, PPP4R3A, PRC1, PRCC, PRCD, PRECSIT, PRELID2, PREX2, PRICKLE2, PRIM1, PRKAA1, PRKAB2, PRKCH, PRKRIP1, PRMT3, PRMT9, PRNP, PROCR,
PRR15, PRRG1, PRSS30P, PSAP, PSAT1, PSIP1, PSMA5, PSMB7, PSMC5, PSMD1, PSMD11, PSMD12, PSMD14, PSMD4, PSMD7, PSMD9, PSME4, PSTPIP2, PTGS2, PTMA, PTOV1, PTPN1, PTPN14, PTPN21, PTPN23,
PTPN4, PTPN9, PTS, PTX3, PUM3, PURB, PUS7, PXDC1, PXK, PXT1, PYCR2, PYGL, PYROXD1, QTRT2, RAB10, RAB11A, RAB11B, RAB1A, RAB30, RAB34, RAB36, RAB39B, RAB5A, RAB5B, RABAC1,
RABEP2, RABL2A, RAC1, RAC2, RAD23A, RAD23B, RAD51C, RAET1E, RAET1L, RAI14, RANGAP1, RAPGEF3, RAPGEF6, RAPH1, RARB, RASIP1, RAVER1, RBBP5, RBL1, RBM25, RBM27, RBM5-AS1, RBM6, RBM7, RBMS1,
RBMXL1, RCN3, RDX, RECQL5, RELA, RETREG2, REXO1, RFX1, RGL1, RGL2, RGS5, RHBDD3, RHBDF1, RHEB, RHOB, RHOBTB2, RHOJ, RHOT1, RHOT2, RIBC2, RIC8B, RILP, RIN1, RIN2, RMND5B,
RMRP, RNASE1, RNASE6, RNASEH1, RNASEH1-DT, RNASEL, RND1, RNF146, RNF166, RNF19A, RNF7, RNMT, RNU11, RNU12, RNU4ATAC, RNU6ATAC, RO60, RPAP3, RPH3AL, RPIA, RPL15, RPL18, RPL19, RPL19P12, RPL23AP7,
RPL24, RPL27, RPL3, RPN2, RPP14, RPPH1, RPRD1A, RPRM, RPS20, RPS27, RPS29, RPS6KA4, RPS6KC1, RPSAP52, RSBN1, RSF1, RTL3, RTL6, RTN3, RTN4, RUNDC3B, RUNX1, RUSC2, RXYLT1, S100A2,
S100A3, S1PR1, SACK1G, SAMD4B, SAMSN1, SANBR, SAP30BP, SAV1, SC5D, SCAF1, SCARNA17, SCFD1, SCG2, SCN1B, SCN4B, SCRIB, SCYL3, SDHAF2, SDSL, SEC13, SEC14L1, SEC22B, SEC24A, SEC24B, SEC24C,
SEC61A1, SEC61B, SECISBP2, SEH1L, SEL1L, SELENOO, SELENOT, SEMA3C, SEMA6B, SEMA7A, SEPTIN10, SEPTIN11, SEPTIN7, SERINC3, SERP1, SERPINB8, SERPINB9P1, SERPINE1, SERTAD1, SESN2, SETX, SF1, SF3A2, SFT2D1, SFXN5,
SGMS2, SH2D1B, SH3BGRL3, SH3D19, SH3RF1, SH3RF2, SH3TC1, SHC1, SHC3, SHC4, SHLD2, SIAH2, SIGLEC15, SIKE1, SIL1, SIRPA, SIRT2, SKA3, SKIL, SLC12A4, SLC16A1, SLC16A13, SLC20A1, SLC20A2, SLC25A10,
SLC25A19, SLC25A25, SLC25A26, SLC25A36, SLC25A38, SLC25A44, SLC25A45, SLC25A51, SLC29A3, SLC2A12, SLC35B4, SLC35G2, SLC37A3, SLC38A2, SLC39A11, SLC39A13, SLC46A3, SLC66A3, SLC6A17, SLC7A11, SLC7A6, SLC9A1, SLC9A8, SLMAP, SLTM,
SMARCA2, SMARCD2, SMC1B, SMG9, SMPD1, SMS, SNAP23, SNAP29, SNAPC5, SNHG20, SNORA26, SNORA71A, SNORD104, SNORD111B, SNORD114-1, SNORD114-15, SNORD114-18, SNORD114-22, SNORD114-23, SNORD114-27, SNORD114-29, SNORD114-31, SNORD114-5, SNORD114-6, SNORD54,
SNORD74, SNRK, SNRNP27, SNRPB2, SNRPD3, SNTB2, SNU13, SNURF, SNX18, SNX19, SNX3, SNX5, SOAT1, SOCS3, SOCS5, SOD1, SOWAHC, SP100, SP140L, SPAST, SPATA12, SPATA7, SPG7, SPHK2, SPINK13,
SPPL2A, SPRED2, SPRY1, SPRY2, SPTAN1, SPTY2D1, SRD5A3, SRI, SRP19, SRP54, SRPX, SRPX2, SRSF2, SRXN1, SS18, SSH2, SSR1, SSR3, SSX2IP, ST3GAL5, ST7, ST7-AS1, ST7-OT4, STAB1, STAG1,
STAG2, STAG3, STARD10, STAT3, STING1, STK11IP, STRN, STX16, STX16-NPEPL1, STX5, STYK1, SUCLG1, SUCLG2, SULT1B1, SUMO3, SUN2, SURF4, SVIL, SWT1, SYAP1, SYN1, SYNJ1, SYNM, SYNRG, SYT9,
SYVN1, TAB3, TACO1, TAF10, TAF13, TAGLN2, TATDN1, TAX1BP3, TBC1D17, TBC1D5, TBKBP1, TBL1X, TCEANC, TCF12, TCN2, TDP2, TEAD1, TENT5B, TEX10, TFE3, TFEC, TFPI, TFPI2, TGFBR2, THAP1,
THAP10, THAP9, THBD, THBS1, THOC1, THSD7A, THUMPD3, TICAM2, TIE1, TIMM22, TIMP1, TINF2, TIPARP, TIPRL, TLN1, TLNRD1, TLR4, TM4SF1, TM7SF3, TM9SF1, TM9SF3, TMBIM6, TMED2, TMEM106B, TMEM144,
TMEM145, TMEM154, TMEM156, TMEM160, TMEM170A, TMEM175, TMEM179B, TMEM205, TMEM234, TMEM41B, TMEM44, TMEM51, TMEM59L, TMEM60, TMEM65, TMEM71, TMEM97, TMOD3, TMPPE, TMSB4X, TNFAIP1, TNFRSF10A, TNFRSF10D, TNFSF11, TNIK,
TOB2, TOM1L2, TP53, TPK1, TPR, TPT1, TRAF6, TRAFD1, TRAPPC1, TRAPPC3, TREX1, TRIM36, TRIM5, TRIM56, TRIM65, TRIM67, TRIM9, TRIOBP, TRIP12, TRIP4, TRIP6, TRMT10A, TRMT1L, TRNT1, TSG101,
TSGA10, TSPAN4, TSSK6, TTC1, TTC21B, TTC4, TTLL3, TUBA1C, TUBAL3, TUBB2A, TUBB3, TUBB6, TUBGCP3, TUSC1, TUT7, TXNDC11, TXNL4A, TYSND1, UAP1, UBA52, UBALD1, UBALD2, UBASH3B, UBB, UBC,
UBE2D2, UBE2F, UBE2F-SCLY, UBE2I, UBE2K, UBFD1, UBQLN1, UBXN4, UCHL5, UCN2, UGDH, ULBP2, ULBP3, ULK4, UNC5A, UNK, UPP1, UQCRH, URM1, USP35, USPL1, UTP3, UVSSA, VAC14, VCPKMT,
VIM, VIT, VMO1, VPS11, VPS36, VPS37B, VPS8, VRK2, VSIG10, VTRNA1-1, VTRNA1-2, VTRNA1-3, VWA5A, WARS2, WASF2, WASHC4, WASL, WDR11, WDR13, WDR19, WDR37, WDR41, WDR43, WDR44, WDR55,
WDR59, WDR81, WLS, WWOX, WWTR1, WWTR1-AS1, XGY2, XKR8, XPC, XPO4, XPOT, XRN2, YBEY, YIPF1, YPEL4, YPEL5, YTHDC2, YTHDF2, YTHDF3, ZBED5, ZBED8L, ZBTB25, ZBTB35, ZBTB37, ZBTB4,
ZBTB40, ZBTB43, ZBTB49, ZC2HC1C, ZC3H15, ZC3H4, ZC3H6, ZCCHC3, ZCCHC4, ZCWPW1, ZDHHC7, ZFAND2A, ZFAND4, ZFAND5, ZFAND6, ZFAT, ZFP36L2, ZFP69B, ZFYVE16, ZKSCAN1, ZMAT1, ZMIZ1, ZMYM6, ZNF136, ZNF142,
ZNF143, ZNF169, ZNF174, ZNF18, ZNF195, ZNF217, ZNF222, ZNF227, ZNF233, ZNF235, ZNF239, ZNF25, ZNF251, ZNF260, ZNF263, ZNF266, ZNF271P, ZNF276, ZNF280D, ZNF3, ZNF32, ZNF326, ZNF335, ZNF337, ZNF354B,
ZNF362, ZNF384, ZNF397, ZNF410, ZNF423, ZNF438, ZNF460, ZNF483, ZNF512, ZNF516, ZNF543, ZNF544, ZNF562, ZNF571, ZNF576, ZNF589, ZNF593, ZNF606, ZNF613, ZNF614, ZNF623, ZNF669, ZNF670, ZNF670-ZNF695, ZNF674,
ZNF678, ZNF697, ZNF706, ZNF76, ZNF761, ZNF764, ZNF771, ZNF792, ZNF799, ZNF83, ZNF845, ZNF860, ZNRD2, ZSCAN21, ZSCAN23, ZSCAN30, ZSCAN32, ZSCAN9, ZSWIM2, ZYG11B
